microRNA set: mir-3914
Species: Homo sapiens
Database: miEAA, miRBase Family precursor

microRNAs (2):
hsa-mir-3914-2 hsa-mir-3914-1
